PBDC1 (Homo sapiens): relations recorded in curated interaction databases

PBDC1 interacts with ANKMY2 (BioGRID) [PMID 26344197]; ATP6V1B2 (BioGRID) [PMID 22863883]; BABAM1 (IntAct/BioGRID) [PMID 19615732]; CFTR (IntAct) [PMID 35156780]; CTBP2 (BioGRID) [PMID 30585266]; CTNNB1 (IntAct) [PMID 20195357]; CUL3 (IntAct/BioGRID) [PMID 21145461]; DDX6 (BioGRID) [PMID 35831314]; DLD (IntAct/BioGRID) [PMID 29128334]; DNAJB7 (BioGRID) [PMID 33957083]; EEF1A1 (IntAct/BioGRID) [PMID 26186194, 28514442, 33961781]; EEF1A2 (IntAct/BioGRID) [PMID 26186194, 28514442, 33961781]; EGLN3 (BioGRID) [PMID 26972000]; ELAVL1 (BioGRID) [PMID 35831314]; ESR2 (BioGRID) [PMID 29509190]; FLT4 (BioGRID) [PMID 33961781]; FOXA1 (BioGRID) [PMID 30572598]; GTF2E2 (BioGRID) [PMID 22863883]; JUN (IntAct) [PMID 25609649]; LRRK2 (IntAct) [PMID 31046837]; LUC7L2 (BioGRID) [PMID 22863883]; MAPT (IntAct) [PMID 26269332, 35063084]; MVK (BioGRID) [PMID 35831314]; NACA (BioGRID) [PMID 30948508]; NAGA (BioGRID) [PMID 35831314].
PBDC1 interacts with PHB1 (IntAct) [PMID 20195357]; PLEKHA4 (BioGRID) [PMID 31091453]; POTEF (BioGRID) [PMID 33961781]; PPP1R16A (IntAct/BioGRID/HPRD) [PMID 16169070]; PTPN23 (BioGRID) [PMID 35831314]; PYGB (BioGRID) [PMID 35831314]; RECQL4 (BioGRID) [PMID 29229926]; RIN3 (IntAct/BioGRID) [PMID 32552912]; RNF8 (BioGRID) [PMID 35831895]; RPN2 (BioGRID) [PMID 36168628]; SBNO1 (BioGRID) [PMID 22863883]; SEC24C (BioGRID) [PMID 22863883]; SHMT1 (BioGRID) [PMID 22863883]; SMAD2 (IntAct) [PMID 20195357]; SSRP1 (BioGRID) [PMID 22863883]; STRN4 (IntAct/HPRD) [PMID 16169070]; TAGLN (IntAct) [PMID 32774160]; TENT5C (BioGRID) [PMID 32963011]; TRIM25 (BioGRID) [PMID 35831314]; TRIM67 (BioGRID) [PMID 36215168]; TRUB1 (BioGRID) [PMID 35831314]; TTLL12 (IntAct/BioGRID) [PMID 26186194, 28514442, 33961781]; UBFD1 (BioGRID) [PMID 35831314]; ZRANB1 (BioGRID) [PMID 35944360].